# nitric oxide biosynthetic process (GO:0006809)

Organism: Gallus gallus
Source: miEAA, GO Annotations indirect mature

microRNAs (1):
- gga-miR-2131-5p
